D-ribose metabolic process
Candida tropicalis MYA-3404, Gene Ontology annotations

The chemical reactions and pathways involving D-ribose (ribo-pentose). As beta-D-ribofuranose, D-ribose forms the glycose group of all ribonucleosides, ribonucleotides and ribonucleic acids, and also of ribose phosphates, various glycosides, some coenzymes and some forms of vitamin B12.

Identifier: GO:0006014
Synonyms: D-ribose metabolism
Parent terms: is a pentose metabolic process
Child terms with annotated genes: D-ribose catabolic process (1)
Aspect: biological process
Evidence codes: IEA electronic annotation

Genes annotated directly (1):
- RBK1 (putative ribokinase): acts upstream of or within, IEA
